# PMC2997007__F6

Organism: Homo sapiens
Source: Harmonizome dataset PFOCR Pathway Figure Associations 2024
Set type: pathway
Association: protein-pathway associations extracted from figures in published literature
Measurement: association by literature curation

Identification of putative signaling regulators for immune-modification (Pathway Figure Optical Character Recognition, )

Genes (15):
CDH1 SP1 TNFRSF10C NGFR TNFRSF11B MPO RELA BCL2 STAT1 RAD23A SELP ITGA2 KITLG YY1 CXCR4

Study: PMC2997007
Link: https://pfocr.wikipathways.org/figures/PMC2997007__F6.html
